Organism: Homo sapiens
Source: Harmonizome dataset PFOCR Pathway Figure Associations 2024
Set type: pathway
Association: protein-pathway associations extracted from figures in published literature
Measurement: association by literature curation

Genes (7):
AHR, GSDMD, HIF1A, MTOR, MYD88, NLRP3, STAT3

Set: PMC10818876__F2
Signaling pathways triggered by traditional medicine-derived SCFAs (Pathway Figure Optical Character Recognition, )
Study: PMC10818876
Link: https://pfocr.wikipathways.org/figures/PMC10818876__F2.html
